Compounds and their targets, Probes & Drugs
Organism: Homo sapiens

PD168337: KRAS (covalent; biochemical pActivity 6.89)
PD168374: KRAS (covalent; biochemical pActivity 6.89)
PD235077: KRAS (covalent; biochemical pActivity 6.89)
PD239672: KRAS (covalent; biochemical pActivity 6.89)
PD168404: KRAS (covalent; biochemical pActivity 6.89; cellular pActivity 6.85)
KRAS G12C inhibitor 16: KRAS (covalent; biochemical pActivity 7.01)
PD225052: KRAS (covalent; biochemical pActivity 7.02)
PD235315: KRAS (covalent; biochemical pActivity 7.05; cellular pActivity 7.05)
PD168399: KRAS (covalent; biochemical pActivity 7.05; cellular pActivity 7.42)
PD234795: KRAS (covalent; biochemical pActivity 7.06)
PD168350: KRAS (covalent; biochemical pActivity 7.06; cellular pActivity 7.36)
PD235074: KRAS (covalent; biochemical pActivity 7.11)
PD168406: KRAS (covalent; biochemical pActivity 7.14)
PD168372: KRAS (covalent; biochemical pActivity 7.15)
PD235073: KRAS (covalent; biochemical pActivity 7.15)
PD168402: KRAS (covalent; biochemical pActivity 7.15; cellular pActivity 7.05)
PD168347: KRAS (covalent; biochemical pActivity 7.15; cellular pActivity 7.55)
PD168393: KRAS (covalent; biochemical pActivity 7.15; cellular pActivity 7.96)
PD168312: KRAS (covalent; biochemical pActivity 7.19)
PD168338: KRAS (covalent; biochemical pActivity 7.1; cellular pActivity 6.68)
PD168368: KRAS (covalent; biochemical pActivity 7.22; cellular pActivity 6.66)
PD168352: KRAS (covalent; biochemical pActivity 7.22; cellular pActivity 7.18)
PD168410: KRAS (covalent; biochemical pActivity 7.28)
PD168358: KRAS (covalent; biochemical pActivity 7.3)
PD168340: KRAS (covalent; biochemical pActivity 7.3; cellular pActivity 7.1)
PD235321: KRAS (covalent; biochemical pActivity 7.3; cellular pActivity 7.3)
PD168364: KRAS (covalent; biochemical pActivity 7.3; cellular pActivity 7.6)
PD168380: KRAS (covalent; biochemical pActivity 7.4)
PD168382: KRAS (covalent; biochemical pActivity 7.4)
PD168356: KRAS (covalent; biochemical pActivity 7.4; cellular pActivity 6.84)
PD168349: KRAS (covalent; biochemical pActivity 7.4; cellular pActivity 7.16)
PD168397: KRAS (covalent; biochemical pActivity 7.4; cellular pActivity 7.19)
PD168387: KRAS (covalent; biochemical pActivity 7.52)
PD168345: KRAS (covalent; biochemical pActivity 7.52; cellular pActivity 6.36)
PD168360: KRAS (covalent; biochemical pActivity 7.52; cellular pActivity 7.29)
PD235324: KRAS (covalent; biochemical pActivity 7.52; cellular pActivity 7.52)
PD168389: KRAS (covalent; biochemical pActivity 7.52; cellular pActivity 7.6)
PD225061: KRAS (covalent; biochemical pActivity 7.59)
PD168310: KRAS (covalent; biochemical pActivity 7.66)
PD234793: KRAS (covalent; biochemical pActivity 7.72)
